Gene list: Keratitis
Species: Homo sapiens
Database: Harmonizome dataset DISEASES Text-mining Gene-Disease Association Evidence Scores 2025
Set type: disease
Association: gene-disease associations from automated text-mining of biomedical literature
Measurement: association by text-mining

Genes (812):
GJB2, IL1B, KRT12, IL6, CD4, FGF2, TNF, NGF, KRT3, IFNG, KERA, MMP9, GJB6, IL1A, LTF, IL17A, IL10, TGFB1, CXCL8, TLR2, PECAM1, CD8A, TLR4, TAC1, VEGFC,
LYVE1, ALB, CLEC7A, JDP2, PAX6, FLT1, KDR, FN1, IL4, ACKR1, CAMP, CCL2, FLT4, MPO, FGF7, EGF, LACRT, COL18A1, IL2, NECTIN1, POLR2B, ITGAM, CXCL1, PTPRC, GJB4,
ICAM1, GJB3, MYD88, GYPC, THBS1, IFNA1, MMP2, VEGFD, GAPDH, TNFRSF14, PLG, AKT1, TLR3, DEFB4A, HEYL, CXCL10, GJA1, TLR5, IFNB1, IL13, LCN1, FGF10, TLR9, FGF16, FGF6,
FGF22, MUC5AC, FGF20, CASP1, FGF9, FGF17, FGF5, IL18, FGF18, FGF4, DCN, FGF3, CCL3, FGF8, DEFB103A, ACTB, RTN4IP1, LUM, VEGFB, TAT, ITGAX, TMSB4X, PXDN, INS, PXDNL,
HGF, IL5, GJA8, PRTN3, CLEC6A, CCL5, IFNA2, IL1R1, GJB5, CRP, GJB1, TJP1, NLRP3, MMP3, TIMP1, CASP3, MMP8, PIK3CG, PIK3CD, DEFB1, HIF1A, STAT3, IRF3, AIRE, PIK3CB,
CSF2, PGF, NFKB1, PIK3CA, FGF13, CXCL2, VIP, FASLG, FOXP3, SERPINF1, CD44, IL22, CNTF, MMP1, GJA3, JUN, CD86, PTGS2, TRPV1, OLR1, RNASE7, TGFB2, ROBO4, GSDMD, IGF1,
CD80, CARD9, ELANE, C3, BDNF, SRC, TGFBI, ANGPT1, TACR1, CCR5, MTOR, VCAM1, HMGB1, CYP51A1, KRT15, CXCL9, FAM20C, LY96, CXCR2, STAT1, TK2, CCL4, TNFAIP6, CXCR4, PILRA,
IL17RA, EGFR, SIGIRR, MAPK3, TEK, THBS2, HMOX1, DEFB4B, CD34, NTRK1, TIMP2, CCR2, MBTPS2, ABCG2, CD40, NLRC4, CD68, NFKBIA, GJC1, IL17F, CXCL12, FCGR3A, CTNNB1, PRR4, LGALS3,
MMP14, SLC4A11, CXCR3, FCGR3B, IFI16, CCL20, TLR7, KRT14, CSF3, CD274, FOXC1, KRT4, CLEC4E, ELN, TLR1, ACE, CCK, ERVW-1, TP53, BCL2, PTX3, NGFR, IL33, GPT, RBP3,
HCFC1, MMP13, ALDH3A1, CD36, TBK1, SCARB2, IL17RC, SCARB1, HSPG2, ITGB2, RHO, CGAS, CDH5, CTLA4, GJA4, THY1, CASP8, SYK, CALML5, ERV3-1, COL8A2, TRPM8, ERVFRD-1, TSLP, IL1RN,
ANGPT2, CYBB, HTN3, CALML3, CALM3, CCN2, SELE, GPX2, CALML6, CALML4, GDNF, PPP3CA, LOX, AP1B1, CCL11, CXCL5, CD28, HLA-A, IFNA17, MYOC, ABCB5, ITGB1, GDI1, MUC16, MMP10,
ACE2, OCLN, RPE65, DEFB104A, S100A12, HPSE, NTF4, GJA5, MUC4, PRF1, KRT1, FPR2, DEFB104B, POMC, PPARG, MMP7, BECN1, KRT10, TGM1, SFTPD, TRAF6, VTN, IFNA4, KRT13, TGFB3,
NTF3, SEMA7A, HSPD1, CDH1, COL4A2, NECTIN2, EIF2AK2, TLR8, GPX3, IRF7, IFNA10, KLK5, IFNA13, GPX6, PDGFB, GPX5, GPX8, ABCA12, MIF, IFNA6, GPX7, IFNA7, IFNA16, IFNA8, MAPK8,
IFNA5, CD46, IFNA14, IFNA21, ANXA5, NTN4, AZU1, GZMB, MMP12, PGLYRP4, CST4, IL7, UNC5B, SDC1, BGN, CYP4F22, PITX2, LTA, NOD2, PGLYRP3, IL15, NID1, GJC3, MRC1, PIK3C3,
CYCS, TREM1, MUC1, GPR32, ADGRB1, IL36RN, UNC93B1, TLR6, CD209, HSPA4, PROX1, TIRAP, S100A7, CD19, ENG, ERBB2, AQP5, COL4A3, CCR1, TRPA1, HBEGF, NID2, FGF1, TNFRSF1A, FLG,
SELL, CTSS, CX3CR1, DOCK8, CHST6, TRIM21, IDO1, CD207, DNTT, RHOA, GJC2, CD40LG, IL9, IFNAR1, NT5E, HLA-B, CCR7, NOD1, FCGR2B, FLG2, CDC42, VSX1, CTSF, FCGR2A, AIM2,
HSP90AB1, PLAU, JAK1, SERPINA1, ITGAE, IQCF3, PGLYRP1, NIPAL4, CCL17, HSP90AA1, VASH1, CTAGE6, CFH, RNASEL, IRAK1, ALOX15, KRT19, NLRP12, IRF1, KIT, LAMP1, CTNS, IL3, TGFA, IL4R,
CXCL11, BAX, PADI4, CTSG, ISG15, SLIT3, POLR2A, CTRB2, CD55, BMP4, NOS2, PNPLA1, CTRB1, PRDM12, CRYGS, IRS1, SIRT1, IFIH1, NFE2L2, CTSB, GLB1, IKBKB, CFTR, LYZL1, NRP1,
CLEC4D, MET, EEF2, AIF1, S100A4, SAG, BST2, CCR3, C21orf91, FOS, H2BC21, CDH17, ARG1, PF4, FGFR2, APOE, KNG1, AOC3, SEMA3A, SMAD2, CD160, IL36R, GSK3B, F3, TIMP3,
ANXA1, IL24, SPINT2, TKT, GJD2, PDCD1, KRT6A, CX3CL1, TKTL2, HPRT1, BMP7, LGALS9, SLURP1, CASP9, ALOX12B, PPARA, DNAH8, CD59, ALOXE3, ZNF469, JAK2, SLIT2, SOCS1, FAS, SERPINB3,
S100A1, NTN1, PDGFC, CLEC1A, BCL2L1, TACSTD2, CCL21, MUC7, PDPN, TKTL1, ITIH4, CD69, VWF, CSF1R, TSHR, MYC, MYH9, HTN1, CCR6, ATG5, CCRL2, ENO1, SLPI, ANGPTL7, OGN,
CAP2, CTSL, COL4A1, LGALS8, NOS3, CA6, AGT, TREM2, DHX58, CDH2, IFNAR2, SOD1, CD276, LOXHD1, TXN, PDGFRB, CD63, PTK2, PTGER4, SOCS3, H3-4, CYP4B1, H3C12, RAG2, H3-3B,
VLDLR, TYR, AZGP1, SOX2, H3C13, H3-5, FOXO1, FOXC2, LGALS9C, SAMD7, SMAD7, CST1, CSF1, SOD2, NLRP1, EMP2, IFNGR1, CD163, STAT6, FMOD, PXN, AGER, IFNL1, MYO7A, EGR1,
FGFR1, MLKL, DLL4, NOX4, XPA, MOG, CREB1, CCND1, IL23R, MAVS, IFNW1, ACOD1, CEP290, KLF4, CD1D, IL17C, ALOX5, PIP, LCN2, HLA-G, RAG1, IKBKG, HDAC9, TNFSF4, CFP,
TTR, NELFCD, PUS3, HS3ST1, PRKACG, VIM, MSRA, SPDEF, GSR, RASA1, IDO2, IL38, TNFRSF25, OTUD5, SP100, RIPK1, RLBP1, PRKACA, PCNA, IFNL2, BRAF, PRKACB, PRKCA, EFNB2, NOTCH1,
TNFSF13B, MYH14, TMPRSS2, CDS1, DSG1, FOXO3, COL17A1, SMAD3, GPT2, LYZ, PLA2G2A, NCAM1, TEF, LGALS9B, AQP1, NRP2, ANG, PRG2, PTGFR, TRAF3, SERPINE1, ADAMTS1, LRP6, MAG, HAVCR2,
CYP1B1, RIPK3, NEO1, EPO, RNASE3, SPINK5, MAP1LC3B, NPY, TYROBP, TNFRSF10A, SLC15A1, TYK2, TBX21, MAPK14, VIPR1, CD81, IL7R, DICER1, CERS3, MBD4, PPIG, TNFSF15, PIGR, EIF2AK3, AKR1B1,
TLR10, STAT5B, CXCR1, DST, CLDN7, NR3C2, ZEB1, TRPV3, B2M, DR1, PENK, NUCLEOLIN, ADCYAP1, GJE1, REL, TIE1, CHUK, RSAD2, PTGS1, ADAM10, STAT2, MALT1, JAK3, ITGAL, PBK,
HLA-C, FADD, CHIA, S100A6, ARX, TUB, PTEN, CLDN1, SEMA3F, IL1RAP, WNT6, ITGA9, CAV1, IGF1R, IL2RA, RELA, GPKOW, NRTN, CLU, CKM, AHR, SDR9C7, SPARC, SELP, CRLF2,
CST2, DCD, CYP3A4, MEFV, C1S, UBIAD1, CD83, BCL10, LIFR, NCF1, DEFB105A, DNASE1, DSP, NQO1, FURIN, DHFR2, CD38, TRIM8, CKB, EDN1, NECTIN4, MSLN, VSX2, F2, ALCAM,
CFL1, S100A8, OAS2, IL11, RCVRN, IARS2, LGALS7, LGALS7B, PI3, FOXE3, GUK1, PRG4, CRYAA, TUBB3, BSG, IFNLR1, LCK, NLRP5, OAS1, KRT5, TCF15, EEF1A1, SST, INPP5D, NUCB1,
DHFR, ERCC2, PLAUR, CD47, GPHA2, ATM, MPLKIP, A2M, CCL22, CD27, TNFRSF9, HSH2D, METTL3, PPARD, APP, SPP1, COL8A1, CKMT2, CFL2, CKMT1B, LOC102723407, CST6, PANX1, MATK, SPI1,
NES, CCL19, IFIT1, GNAQ, ALDH1A1, SERPINH1, ERCC3, IL37, GPR18, PTPRJ, FZD4, TJP2
